# stereocilium coat

Organism: Sus scrofa
Source: Gene Ontology annotations
Aspect: cellular component
Evidence codes: IEA electronic annotation

A glycocalyx on the the endolymphatic surface of a cochlear hair cell that coats the external surface of each stereocilium and maintains a small distance between adjacent stereocilia in the bundle.

Genes annotated directly (1):
- PKHD1L1 (PKHD1 like 1): located in, IEA

Identifier: GO:0120234
Synonyms: stereocilium glycocalyx
Parent terms: is a glycocalyx
